Gene set: Ewing Sarcoma
Species: Homo sapiens
Database: Enrichr library GeDiPNet 2023
Set type: genes associated with a disease
Resource: http://gedipnet.bicnirrh.res.in/

Genes (17):
BAP1, BRD4, CIROZ, CIZ1, EGR2, ERG, ETV1, ETV4, EWSR1, FLI1, KIT, NF1, NUTM1, RB1, RPL24P2, SRP14-DT, STAG2
